Disease: combined oxidative phosphorylation deficiency 32
Species: Homo sapiens
Database: GenCC gene-disease validity submissions
Identifier: MONDO:0054654

Genes (1):
- MRPS34 (mitochondrial ribosomal protein S34): strong (autosomal recessive, Labcorp Genetics (formerly Invitae)) PMID:28777931; strong (autosomal recessive, G2P) PMID:28777931; strong (autosomal recessive, PanelApp Australia) PMID:28777931
